Gene list: GOMF_CARBOHYDRATE_BINDING
Species: Mus musculus
Database: MSigDB 2026.2.Mm, GO molecular function
Description: carbohydrate binding
Exact source: GO:0030246

Members (217):
Pgd, Pygl, Galm, Ppp1r3f, Lgals12, Tkt, Manba, Aldob, Rpe, Fcnb, Reg3g, Clec4e, Sell, Cilp2, Cntn1, Lgalsl2, Gbe1, Fuca1, Gys2, Crybg2, Sbpl, Lman2, P4ha2, Prps1l3, Egln3,
H6pd, Eva1c, Man2b2, Stbd1, Dcpp3, Klrh1, Plod1, Gusb, Clec2h, Cd24a, P3h2, Adgrl1, Emc7, Fbxo17, Man2c1, Uap1, Gck, Galnt9, Klrc1, Sost, Clec4a2, Krt1, Hexb, Cd33, P4ha3,
Lgals2, Klra17, Mgl2, Ogfod2, Cd34, Cd209d, Ppp1r3e, C4b, Eng, P4htm, Mgam, Clec4d, Grifin, Gckr, Ppp1r3b, Plod3, Clec3b, Hkdc1, Hk2, Man2a2, H2-Eb2, Igf2r, Vtn, Pklr, Endou,
Ogfod3, Mrc1, Colec10, Siglecf, G6pd2, Gfpt1, Hk1, Calr, Itln1, Plod2, Acr, Ambp, Gpcpd1, Ppp1r3a, Pygb, Lman1l, Fcna, C4a, Clec2i, Slc2a5, Ppp1r3c, Lgals3, Clec4a4, Fbp1, Mgat2,
Agl, Mbl2, Prg4, Galk1, Ptn, Fbxo2, Clec4a3, Gyg1, Ppp1r3d, Clec4f, Fuom, Slc2a3, Mlec, Siglech, Gnpnat1, Emcn, Clec11a, Ptx3, Lgals4, Fbxo44, Nomo1, Reg3b, Galntl6, Alpk1, Cd209e,
Ugp2, Man2b1, Gys1, Clec4b1, Slc2a8, Aldoa, Cdipt, Clec4g, Chid1, Nectin1, H2-Eb1, Lgals8, Enpp1, Taldo1, Pfkm, Clec7a, Klrg1, Mrc2, Ganc, Clec4a1, Pygm, Khk, Colec12, Lgals1, Loxl2,
Cln5, Prps1, Reg3d, Cntn2, Lgalsl, Clec18a, Itih1, P3h3, Cd209g, G6pdx, Cd207, Il2, Egln1, Sis, Lman1, Lman2l, Asgr2, Chil3, Prps2, P3h1, Siglece, Sftpd, Ogfod1, Egln2, Gaa,
Fcer2a, Epm2a, Dcpp1, P4ha1, Fbxo27, Col9a1, Rpia, Phyh, Enpp2, Asgr1, Cd209a, Sele, Cd209c, Cd209b, Hk3, Lgals7, Fbxo6, Pfkl, Ganab, Selp, Lgals9, Clec2m, Ppp1r3g, Clec4n, Mbl1,
Man2a1, Clec4b2, Klrc3, Clec10a, Clec2d, Gpi1, Zp3, Crybg1, Adgrl2, Colec11, Reg4, Klra10, Klrc2, Pgls, Adgrl3, Cd209f, Pkd1l2
